# dopamine receptor signaling pathway (GO:0007212)

Organism: Caenorhabditis elegans
Source: WormEnrichr library GO Biological Process AutoRIF Predicted zscore
Set type: genes predicted for the term from their co-expression with genes already linked to it

Genes (200):
aat-5, abts-3, acy-2, aex-3, aexr-3, amt-3, apt-9, arcp-1, arrd-17, arrd-6, avr-14, bug-1, C03H5.6, C26D10.6, cab-1, cah-2, cah-6, cal-4, camt-1, ccb-1, cdka-1, cest-19, cha-1, cho-1, ckk-1,
ckr-1, ckr-2, clh-2, clip-1, cmk-1, cpna-5, daf-37, daf-5, dgk-1, dgk-3, dgk-5, DH11.5, dmsr-1, dmsr-8, dop-1, dop-2, dop-3, dop-5, drn-1, dyn-1, eat-4, egl-2, egl-21, egl-8, exp-2,
F10E7.9, F19C6.3, F20D6.8, F21D12.3, F25E5.16, F28E10.1, F32B5.7, F54C9.7, F54E4.3, F54G2.1, flp-1, flp-18, flp-9, frm-3, frm-8, frpr-9, gar-1, gar-2, gbb-1, gbb-2, glb-24, glb-25, glc-3, glr-5, gpa-7,
gpcp-1, H01G02.3, H10E21.5, hif-1, ida-1, ilcr-1, inx-1, jip-1, jnk-1, jph-1, K02F2.5, K05F1.6, kcc-2, kcnl-1, kin-1, kin-2, kvs-3, lec-3, lev-10, lgc-39, lgc-46, lgc-56, lgc-58, lge-1, lim-9,
madd-4, marc-5, mec-1, mfsd-6, mgl-3, mpz-1, nanp-1, nca-2, ncx-4, nep-11, nep-21, nep-26, nhr-1, nlp-13, nlp-14, nlp-18, nlp-8, npr-16, npr-18, npr-2, npr-3, npr-7, nrsn-1, nrx-1, nssp-60,
nssp-70, pde-1, pde-3, pde-4, pdf-1, pdfr-1, pghm-1, pitp-1, plc-1, pll-1, prhg-1, ptl-1, qui-1, rab-3, rbf-1, rga-6, rgs-6, rimb-1, rpy-1, sad-1, sbt-1, seb-3, shl-1, sipa-1, slo-2,
sng-1, snt-1, snt-3, snt-4, sol-1, srsy-2, ssr-2, sue-1, sul-2, syd-1, T12A7.2, T28D6.5, tag-180, tax-6, tbc-16, tbc-8, tom-1, tpa-1, trk-1, trp-2, twk-17, twk-2, twk-43, tyra-3, ubc-17,
unc-1, unc-10, unc-103, unc-104, unc-13, unc-14, unc-17, unc-18, unc-2, unc-25, unc-36, unc-41, unc-43, unc-58, unc-7, unc-77, unc-79, unc-80, unc-9, VM106R.1, W05H12.1, Y54G2A.26, ZC581.9, zig-5, ZK265.7
